Organism: Homo sapiens
Source: Enrichr library PFOCR Pathways 2023
Set type: genes read from a pathway figure of a published paper
Resource: https://pfocr.wikipathways.org/

Genes (29):
- ACTA1 (actin alpha 1, skeletal muscle)
- ALB (albumin)
- ARF1 (ARF GTPase 1)
- CKM (creatine kinase, M-type)
- CTH (cystathionine gamma-lyase)
- EIF4G2 (eukaryotic translation initiation factor 4 gamma 2)
- FABP4 (fatty acid binding protein 4)
- GPX1 (glutathione peroxidase 1)
- IDE (insulin degrading enzyme)
- IGF1R (insulin like growth factor 1 receptor)
- INSR (insulin receptor)
- LDB3 (LIM domain binding 3)
- MAP4K4 (mitogen-activated protein kinase kinase kinase kinase 4)
- NARS1 (asparaginyl-tRNA synthetase 1)
- NFE2L2 (NFE2 like bZIP transcription factor 2)
- PFKM (phosphofructokinase, muscle)
- PPA2 (inorganic pyrophosphatase 2)
- PPIB (peptidylprolyl isomerase B)
- PRKAA2 (protein kinase AMP-activated catalytic subunit alpha 2)
- PSMB1 (proteasome 20S subunit beta 1)
- PSMD1 (proteasome 26S subunit, non-ATPase 1)
- PSMD2 (proteasome 26S subunit ubiquitin receptor, non-ATPase 2)
- RAP1B (RAP1B, member of RAS oncogene family)
- RICTOR (RPTOR independent companion of MTOR complex 2)
- RPL12 (ribosomal protein L12)
- RPL30 (ribosomal protein L30)
- RYR3 (ryanodine receptor 3)
- SOD1 (superoxide dismutase 1)
- SRF (serum response factor)

Set: PMC4887024 F5
Study: PMC4887024
